ZNF391 (zinc finger protein 391)
Homo sapiens, TransmiR v3, ChIP-seq

Level 1: binding at a predicted promoter (2):
hsa-mir-12136, hsa-mir-8075

Level 2: binding at a promoter supported by high-throughput data (3):
- hsa-mir-6894
- hsa-mir-6866
- hsa-mir-6895
